cell-substrate adherens junction
Homo sapiens, Harmonizome dataset COMPARTMENTS Curated Protein Localization Evidence Scores

An adherens junction which connects a cell to the extracellular matrix. (Gene Ontology, GO_0005924)

Set type: cellular component
Association: protein-cellular component associations by integrating evidence from manual literature curation
Measurement: association by literature curation

Genes (361):
YWHAZ, RPLP2, RPLP1, RPLP0, DDR2, TES, LMO7, AFAP1, LASP1, CDC42, MSN, SNAP23, CTNNB1, HMGA1, CNN1, CNN3, CNN2, RPL13A, TNC, SCARB2, RRAS, SPRY4, AKAP12, EGFR, ARHGEF7,
NEXN, ENAH, YES1, PLEC, CSRP1, NPM1, ADGRE5, LIMA1, PDLIM1, RAB10, NECTIN2, EHD3, PDIA3, ARPC1A, DIXDC1, CSRP2, CORO1C, RPL31, VCL, CAP1, HSP90B1, LIMD1, PTK2, PTK7, FBLIM1,
MISP, RAC1, RAC2, FOCAD, FLOT1, FLOT2, HACD3, P4HB, EFNB2, MAP2K2, MAP2K1, ACTR3, ACTR2, S100A7, RPL38, RPL30, BSG, SDCBP, CAT, FBLN7, SNTB2, SNTB1, CD151, TPM4, RPS3A,
KIF23, FERMT1, RAB21, TNS3, TNS1, TNS4, ALCAM, CORO1B, CD99, ARPC2, TSPAN4, TSPAN9, PDCD6IP, HSPA5, HSPA9, HSPA8, RPS4X, VASP, TRIOBP, MRC2, ARPC5, LAP3, PACSIN2, PALLD, PDPK1,
PTK2B, IQGAP1, LAMTOR3, RPS7, RPS5, RPS3, PIP5K1A, CAPN5, CAPN2, CAPN1, NFASC, PARVB, PARVA, PI4KA, PIP5K1C, DPP4, RPS2, RPS9, RPS8, RPL27, RPL23, RPL22, ADD1, STX16, RPL10A,
ARPC3, CD9, RPS10, RPS17, RPS16, RPS15, RPS14, RPS19, RPS18, RDX, RPS11, RPS13, DNM2, CFL1, GJA1, PLAUR, NCSTN, AHNAK, CLTC, MPRIP, VIM, ARF1, ARF6, SLC9A1, FAP,
PCBP2, GSN, PABPC1, DLC1, PPP1CB, PPP1CC, L1CAM, ILK, CD44, CD46, PAK4, PAK1, GRB7, TEK, RPL18, RPL19, ZYX, TGFB1I1, CDH13, HNRNPK, CD59, CD99L2, HSPG2, KRAS, ADAM9,
RPL8, ARPC5L, PROCR, RPS29, DST, SCARF2, RPL37A, PVR, MAPK3, MAPK1, NEDD9, DAB2, RPL9, RPL6, FHL3, FHL1, SYNE1, SYNE2, FLNA, CTNNA1, PLAU, B2M, FHL2, ACTC1, LAYN,
RPL4, RPL5, RPL3, RPL7, JAK1, MCAM, HSPA1B, HSPA1A, ASAP3, ITGA11, ITGA8, SORBS3, EPB41L2, ADAM10, G3BP1, CDC42EP1, CYFIP1, ACTN1, ACTN4, RPL12, DAG1, PRKAR2A, ITGA1, ITGA2, ITGA3,
ITGA4, ITGA5, ITGA6, ITGAV, IGF2R, EZR, GDI2, DOCK7, PPIB, PPIA, EPHA2, ZFYVE21, SLC4A2, ITGB1, ITGB3, YWHAE, YWHAG, YWHAB, CALR, FLRT2, FAT1, FERMT2, RPL7A, NRP1, SYNPO2,
YWHAQ, ITGB5, PGM5, TGM2, RALA, CASK, ANXA1, ANXA5, ANXA6, PPP1R12A, PXN, NCKAP1, RRAS2, CDH2, ACTB, PPFIBP1, NHS, ATP6V0C, CD81, FES, SVIL, THY1, TNS2, MMP14, RHOB,
RHOA, RHOG, CTTN, ENG, FLT1, TLN2, TLN1, GIT2, GIT1, PFN1, HYOU1, GNB2, FLNB, FLNC, LPP, ICAM1, NUMB, JUP, ARHGAP24, FZD1, TWF1, PEAK1, PDGFRB, PRUNE1, CSPG4,
MPZL1, HSPB1, NHERF2, CAV1, TRIP6, ARHGAP22, MARCKS, RND3, GNA13, GNA12, FZD2, MME, RPS18P12, ARHGEF2, LIMS1, LIMS2, LPXN, PDLIM7, SORBS1, PNMA1, BCAR1, C2CD4B, SDC1, PDLIM2, MYH6,
MYH7, CDH1, PPFIA1, HCK, MDC1, ACTN2, NUP214, ZNF185, EVL, LUC7L3, COP1, KIF22, TADA1, LIG4, AIF1L, AATF, KDM4B, NRAP, REXO2, PTPRC, SENP1, LMLN, EBAG9, LCP1, TRPV4,
CIB2, NOX4, AJUBA, ITGA7, ITGA2B, SDC4, SMPX, LIMK1, EPB41L5, ZNF384, NEURL2
